Gene set: casein
Species: Homo sapiens
Database: Harmonizome dataset Phosphosite Textmining Biological Term Annotations
Set type: biological term
Association: protein-biological term associations by occurrence of biological term in abstracts of publications describing phosphosite on protein
Measurement: association by text-mining

Genes (409):
ACACA, GJA1, CAPZA1, NKX2-5, TCF4, ARRB2, PPARG, BID, PDX1, CDC25B, STMN1, NOL3, UHRF1, GYS1, GJA8, DCK, CASQ2, MAPK1, STX1A, BIK, YWHAZ, CANX, NFKBIB, WASF2, LIG3,
ACE, IGFBP2, OCLN, PGR, BMAL1, COL17A1, PEA15, LIG1, FOSB, DAB2, RPS6KA5, CALD1, MYL12B, EEF1D, PTEN, ADD2, IP6K2, ATM, SMC1A, HDAC2, SNCAIP, FOXO1, CBX1, ADD1, HOXA9,
CDC25C, PRKAA1, NPHP1, SLK, GMNN, JUN, ERCC3, AXIN1, RGS19, TP53, HNRNPA1, RASGRF1, L1CAM, CDKN1B, SMAD3, C3, CDC25A, HDAC3, NOTCH1, CSNK2A1, FOXO4, HHEX, MDM2, CSNK1E, SPTAN1,
AQP4, TTI1, BIRC5, IFI16, RNF7, STAT5A, XRCC1, HTT, CSN1S1, SLC3A2, HNRNPC, TELO2, PIAS1, HCLS1, RPS5, THRA, PDPK1, PER2, MYH9, FOXG1, EIF6, HOXB6, CAV2, NFIL3, TWIST1,
CDC37, DVL1, SP1, XRCC4, MEF2C, HSP90AA1, MRE11, PRPF3, SLC18A2, ENPP2, UBE2R2, RUNX2, TRPC6, LHX3, VDR, STX1B, IKZF1, CADPS, ABCC1, NUCLEOLIN, FAF1, AMPH, BCR, NFATC3, NCOA2,
SLBP, SYT1, NR4A1, PSEN2, MDM4, CCNH, AKT1, SEC63, PAM, NPM1, RFC1, FADD, MYH2, NFE2L1, GCH1, EPB41, EXOSC9, HSP90B1, PPP1R14D, GAP43, GSK3B, HOXB7, EIF4G1, SSB, CTNNB1,
SIRT1, BACE1, EGFR, MAZ, RAD51, TOP1, TAGLN, MOS, DAXX, PRH2, LRP2, RNPS1, FGA, MCM2, BANF1, FKBP4, CTPS2, CALM1, SLC4A1, SLC9A5, SNCA, RAD9A, CSNK2A2, JAK1, YY1,
FGF2, H2AX, TNFAIP1, TERF1, H1-2, PTGES3, MDC1, EGLN2, CREB1, MUSK, CHEK2, NKX3-1, PER1, TSPYL2, VIM, TH, PDCL, HIF1A, RPS6KA4, TARDBP, HMGN1, VAMP2, MYB, PLD1, GPI,
NEFL, NFATC1, PCSK9, ATF1, FURIN, CIITA, ATXN3, SLC29A1, LTB4R, MYF5, PKD2, MYCN, CREM, DNMT1, PPP1R1B, ABCA1, EEF1B2, ELK1, PPP1R2, MEF2A, HMGA1, SCNN1G, RHO, SRPK1, EGR1,
DMBT1, GRIA1, NFKBIA, TBX21, EIF2B5, IFNAR1, BMP15, DVL2, STARD10, SHOX, CDK5, RGS9, RRN3, PPP1R14A, ESR1, CARD9, HSF1, STATH, TYMS, TSSK3, APC, DEPTOR, IGF2R, PRKDC, RANBP3,
POLR2F, PAX3, HDAC6, PTMA, GDF9, CERT1, NFAT5, CPT1A, SSRP1, GRIN2B, VHL, TLE1, PDIA6, CSNK2B, SERPINF1, CAV1, BCAM, BRCA1, F5, LGALS3, PDCD5, CFTR, GMFB, SRC, C1R,
PRKN, KLF1, ABCB1, MECOM, MME, CASP2, CD6, PACSIN1, MAPT, YWHAB, KCNIP3, DDIT3, RPS6KB1, MYC, CSN2, CD5, ANP32B, TSPY1, SNAI1, MYH10, VAMP4, CDC27, FMR1, NCF4, ODC1,
SPI1, RRAD, DBI, PHLPP1, MET, NR1H3, SCNN1A, LCP1, STIP1, STC2, TRPV1, ASCL1, MAX, ECE1, M6PR, ARNT, USP7, EIF4EBP1, SMC3, NCF1, FDX1, SET, RANGAP1, PIP4K2A, CABP1,
RAD1, NCOR1, ANP32A, NCOA3, TOP2A, MAPK3, GGA1, CSNK1D, CDK1, CDH1, LRP6, ANKRD6, SAT1, SCN2A, RELA, IGFBP5, IL16, RPS6KA1, PROS1, CTNNA1, CTCF, KIR3DL1, VTN, CUX1, EIF5,
ATF4, AQP2, RIGI, TFPI, DZIP1, GTF2F1, PML, HSPH1, CLIP1, IRS1, GADD45GIP1, STAT1, GPAM, INSR, CARD11, PSMA3, CASQ1, CSNK1A1, SRF, IGFBP3, EIF2S2, WASL, NR3C1, SLC9A3, CDKN1A,
TUBB3, NEFH, GSK3A, LEF1, HDAC1, CASP9, CDC34, NCOR2, SPTBN1, PPM1A, WEE1, PIN4, STAT3, SCNN1B, TRHR, NEFM, HSP90AB1, CABS1, EIF2S1, MAPK14, FGFBP1, APOE, BAD, ABCF1, TFAP2A,
PTPRC, SQSTM1, NCAPH, SUGT1, WAS, YWHAQ, CTDP1, SLITRK1, DSPP
